Organism: Homo sapiens
Source: miEAA, miRTarBase mature

microRNAs (2):
hsa-miR-192-5p hsa-miR-215-5p

microRNA set: SCRN3
